Set: REGULATION OF GENE EXPRESSION AND SIGNAL TRANSDUCTION
Species: Homo sapiens
Database: Enrichr library CM4AI U2OS Protein Localization Assemblies
Set type: subunits of a protein complex or assembly
Resource: https://cm4ai.org/

Genes (15):
CCNL2, DHX40, DUSP16, KDM3A, MAPKAPK3, MAPKAPK5, POGK, RBM11, RNF220, RPS6KA4, RPS6KA5, SLX4IP, TCEAL1, TLNRD1, USP7
